G protein-coupled receptor dimeric complex
Sus scrofa, Gene Ontology annotations

A protein complex that contains two G protein-coupled receptors.

Identifier: GO:0038037
Synonyms: G-protein coupled receptor dimer; G-protein coupled receptor dimeric complex; GPCR dimer
Parent terms: is a G protein-coupled receptor complex
Child terms with annotated genes: G protein-coupled receptor homodimeric complex (1); G protein-coupled receptor heterodimeric complex (4); G protein-coupled GABA receptor complex (2); adrenomedullin receptor complex (3)
Aspect: cellular component
Evidence codes: IEA electronic annotation

Genes annotated directly: part of, IEA (4):
GABBR1, GRM1, TAS1R2, TAS1R3

Further genes annotated to more specific terms (6):
- SSTR2 (somatostatin receptor 2)
- RAMP3 (receptor activity modifying protein 3)
- CALCRL (calcitonin receptor like receptor)
- RAMP2 (receptor activity modifying protein 2)
- GABBR2 (gamma-aminobutyric acid type B receptor subunit 2)
- GPR156 (G protein-coupled receptor 156)
